GO term: negative regulation of glucose mediated signaling pathway
Species: Candida albicans SC5314
Database: Gene Ontology annotations
Description: Any process that stops, prevents or reduces the frequency, rate or extent of glucose mediated signaling pathway.
Identifier: GO:1902660
Synonyms: down regulation of glucose mediated signaling pathway; down regulation of glucose mediated signalling; down-regulation of glucose mediated signaling pathway; down-regulation of glucose mediated signalling; downregulation of glucose mediated signaling pathway; downregulation of glucose mediated signalling
Parent terms: is a negative regulation of signal transduction; is a regulation of glucose mediated signaling pathway
Regulates: negatively regulates glucose mediated signaling pathway
Child terms with annotated genes: negative regulation of adenylate cyclase-activating glucose-activated G protein-coupled receptor signaling pathway (1)
Aspect: biological process
Evidence codes: IBA biological aspect of ancestor; IEA electronic annotation

Genes annotated directly (4):
- MKC1 (mitogen-activated serine/threonine-protein kinase): acts upstream of or within, IEA
- PDE1 (3',5'-cyclic-nucleotide phosphodiesterase PDE1): involved in, IBA
- PKC1 (protein kinase C): acts upstream of or within, IEA
- RHO2 (Rho family GTPase): acts upstream of or within, IEA

Further genes annotated to more specific terms (1):
SCH9
